# PD229245

Organism: Homo sapiens
Source: Probes & Drugs

Targets (6):
- TP53 (tumor protein p53): biochemical pActivity 4.55
- FTL (ferritin light chain): biochemical pActivity 4.3
- GAA (alpha glucosidase): biochemical pActivity 6.05
- AMPC: biochemical pActivity 4.15
- MAPT (microtubule associated protein tau): biochemical pActivity 4.68
- THRB (thyroid hormone receptor beta): biochemical pActivity 6.55
